Organism: Homo sapiens
Source: DGIdb

Targets (58):
- E2F1 (E2F transcription factor 1): NCI
- TBP (TATA-box binding protein): NCI
- NR4A1 (nuclear receptor subfamily 4 group A member 1): NCI
- PLA2G6 (phospholipase A2 group VI): PharmGKB
- IGF2 (insulin like growth factor 2): NCI
- HSPB2 (heat shock protein family B (small) member 2): NCI
- GMNN (geminin DNA replication inhibitor): DTC
- NQO1 (NAD(P)H quinone dehydrogenase 1): PharmGKB
- TOP2B (DNA topoisomerase II beta): inhibitor; ChEMBL, DTC
- DDIT3 (DNA damage inducible transcript 3): NCI
- CYP2C9 (cytochrome P450 family 2 subfamily C member 9): DTC
- AFP (alpha fetoprotein): NCI
- PLA2G1B (phospholipase A2 group IB): NCI
- ABCC3 (ATP binding cassette subfamily C member 3): PharmGKB
- ACTR2 (actin related protein 2): NCI
- ATM (ATM serine/threonine kinase): DTC, JAX-CKB
- SLC2A4 (solute carrier family 2 member 4): NCI
- BCL2 (BCL2 apoptosis regulator): NCI
- SLCO1B1 (solute carrier organic anion transporter family member 1B1): PharmGKB
- TYMS (thymidylate synthetase): PharmGKB
- ABCC1 (ATP binding cassette subfamily C member 1 (ABCC1 blood group)): NCI
- NCOA1 (nuclear receptor coactivator 1): DTC
- MUC16 (mucin 16, cell surface associated): NCI
- BLMH (bleomycin hydrolase): PharmGKB
- CHEK1 (checkpoint kinase 1): DTC
- DYNC2H1 (dynein cytoplasmic 2 heavy chain 1): PharmGKB
- ITGAL (integrin subunit alpha L): NCI
- YAP1 (Yes1 associated transcriptional regulator): PharmGKB
- TGFB1 (transforming growth factor beta 1): NCI
- CYP2D6 (cytochrome P450 family 2 subfamily D member 6 (gene/pseudogene)): DTC
- NCOA3 (nuclear receptor coactivator 3): DTC
- ALK (ALK receptor tyrosine kinase): JAX-CKB
- SF3B1 (splicing factor 3b subunit 1): CIViC
- TOP2A (DNA topoisomerase II alpha): inhibitor; CIViC, ChEMBL, DTC, GuideToPharmacology, NCI, TEND, TTD, TdgClinicalTrial
- GLP1R (glucagon like peptide 1 receptor): DTC
- CYP1A2 (cytochrome P450 family 1 subfamily A member 2): DTC
- CYP2C19 (cytochrome P450 family 2 subfamily C member 19): DTC
- GSTT1 (glutathione S-transferase theta 1): PharmGKB
- NTRK3 (neurotrophic receptor tyrosine kinase 3): CIViC
- CYP3A4 (cytochrome P450 family 3 subfamily A member 4): DTC
- UGT1A10 (UDP glucuronosyltransferase family 1 member A10): NCI
- PAPOLA (poly(A) polymerase alpha): NCI
- TP53 (tumor protein p53): CIViC, JAX-CKB
- XIAP (X-linked inhibitor of apoptosis): NCI
- MYCN (MYCN proto-oncogene, bHLH transcription factor): NCI
- BAX (BCL2 associated X, apoptosis regulator): NCI
- TNFSF13B (TNF superfamily member 13b): NCI
- GDF15 (growth differentiation factor 15): NCI
- SLIT1 (slit guidance ligand 1): PharmGKB
- FGFR1 (fibroblast growth factor receptor 1): JAX-CKB
- EIF4E (eukaryotic translation initiation factor 4E): NCI
- TYMSOS (TYMS opposite strand RNA): PharmGKB
- MAPK3 (mitogen-activated protein kinase 3): DTC
- PGP (phosphoglycolate phosphatase): ClearityFoundationBiomarkers
- MAPK1 (mitogen-activated protein kinase 1): DTC
- BTF3P11 (basic transcription factor 3 pseudogene 11): NCI
- GSTM1 (glutathione S-transferase mu 1): PharmGKB
- KLK3 (kallikrein related peptidase 3): NCI

Compound: ETOPOSIDE
